Gene list: FAMILIAL ADENOMATOUS POLYPOSIS, ATTENUATED (disorder)
Species: Homo sapiens
Database: Enrichr library DisGeNET
Set type: genes associated with a disease
Resource: https://www.disgenet.org

Genes (9):
- AFAP1 (actin filament associated protein 1)
- APC (APC regulator of Wnt signaling pathway)
- FAP (fibroblast activation protein alpha)
- MUTYH (mutY DNA glycosylase)
- PLA2G1B (phospholipase A2 group IB)
- PLA2G2A (phospholipase A2 group IIA)
- PLB1 (phospholipase B1)
- PTGS2 (prostaglandin-endoperoxide synthase 2)
- YWHAZ (tyrosine 3-monooxygenase/tryptophan 5-monooxygenase activation protein zeta)
